Organism: Homo sapiens
Source: Harmonizome dataset GeneRIF Biological Term Annotations
Set type: biological term
Association: gene-biological term associations from literature-supported statements describing functions of genes
Measurement: association by literature curation

Genes (10):
- PAX6 (paired box 6)
- LEP (leptin)
- GPX4 (glutathione peroxidase 4)
- ZP4 (zona pellucida glycoprotein 4)
- ALS2 (alsin Rho guanine nucleotide exchange factor ALS2)
- CFH (complement factor H)
- SLC25A1 (solute carrier family 25 member 1)
- LTF (lactotransferrin)
- ZP2 (zona pellucida glycoprotein 2)
- PDIA3 (protein disulfide isomerase family A member 3)

Gene set: gamete
